ipmk
Homo sapiens, Harmonizome dataset GeneRIF Biological Term Annotations

inositol polyphosphate multikinase. This gene encodes a member of the inositol phosphokinase family. The encoded protein has 3-kinase, 5-kinase and 6-kinase activities on phosphorylated inositol substrates. The encoded protein plays an important role in the biosynthesis of inositol 1,3,4,5,6-pentakisphosphate, and has a preferred 5-kinase activity. This gene may play a role in nuclear mRNA export. Pseudogenes of this gene are located on the long arm of chromosome 13 and the short arm of chromosome 19. [provided by RefSeq, Dec 2010] (NCBI Entrez Gene Database, 253430)

Set type: biological term
Association: gene-biological term associations from literature-supported statements describing functions of genes
Measurement: association by literature curation

Genes (4):
- IPMK (inositol polyphosphate multikinase)
- NR5A1 (nuclear receptor subfamily 5 group A member 1)
- CSNK2A1 (casein kinase 2 alpha 1)
- TP53 (tumor protein p53)
